Organism: Homo sapiens
Source: miEAA, miRTarBase mature

microRNAs (3):
hsa-miR-126-3p hsa-miR-181b-5p hsa-miR-196a-5p

microRNA set: RBMX
